# NADP+ nucleosidase activity

Organism: Sus scrofa
Source: Gene Ontology annotations
Aspect: molecular function
Evidence codes: IEA electronic annotation; ISS sequence or structural similarity

Catalysis of the reaction: NADP+ + H2O = ADP-D-ribose 2'-phosphate + nicotinamide + H+.

Genes annotated directly (1):
- SARM1 (sterile alpha and TIR motif containing 1): enables, ISS; IEA

Identifier: GO:0050135
Synonyms: NADP nucleosidase activity; NADP(+) nucleosidase activity
Parent terms: is a hydrolase activity, hydrolyzing N-glycosyl compounds
